Organism: Rattus norvegicus
Source: Gene Ontology annotations
Aspect: molecular function
Evidence codes: IBA biological aspect of ancestor; ISO sequence orthology

Genes annotated directly (1):
- Slc5a3 (solute carrier family 5 member 3): enables, IBA; ISO

GO term: myo-inositol:sodium symporter activity
Enables the transfer of a solute or solutes from one side of a membrane to the other according to the reaction: myo-inositol(out) + Na+(out) = myo-inositol(in) + Na+(in).
Identifier: GO:0005367
Parent terms: is a myo-inositol transmembrane transporter activity; is a solute:sodium symporter activity
